spore wall formation: absent
Saccharomyces cerevisiae S288C, Saccharomyces Genome Database phenotype annotations

The biogenesis of specialized cell walls around developing ascospores.

Genes whose perturbation gives this phenotype (6):
- AMA1 (Ama1p): null, systematic mutation set, Spores were not visible; Inspection with light microscopy; Dityrosine found exclusively in the solub PMID:11921089
- MRH4 (ATP-dependent RNA helicase): null, systematic mutation set, Spores were not visible; Inspection with light microscopy; Dityrosine found exclusively in the solub PMID:11921089
- SPO21 (Spo21p): null, systematic mutation set, Spores were not visible; Inspection with light microscopy; Dityrosine found exclusively in the solub PMID:11921089
- SWF1 (palmitoyltransferase SWF1): null, systematic mutation set PMID:12586695
- YGR226C: null, systematic mutation set, Spores were not visible; Inspection with light microscopy; Dityrosine found exclusively in the solub PMID:11921089
- YOR333C: null, systematic mutation set PMID:12586695
